PMC6451240 F1
Homo sapiens, Enrichr library PFOCR Pathways 2023

Study: PMC6451240
Set type: genes read from a pathway figure of a published paper
Resource: https://pfocr.wikipathways.org/

Genes (12):
- ATP13A2 (ATPase cation transporting 13A2)
- AXL (AXL receptor tyrosine kinase)
- CD33 (CD33 molecule)
- CR1 (complement C3b/C4b receptor 1 (Knops blood group))
- GBA1 (glucosylceramidase beta 1)
- LRRK2 (leucine rich repeat kinase 2)
- MEGF10 (multiple EGF like domains 10)
- RAB10 (RAB10, member RAS oncogene family)
- SYT11 (synaptotagmin 11)
- TLR4 (toll like receptor 4)
- TREM2 (triggering receptor expressed on myeloid cells 2)
- VPS35 (VPS35 retromer complex component)
